Organism: Pseudomonas aeruginosa PAO1
Source: iModulonDB, dataset precise364
Method: independent component analysis of an RNA expression compendium
Expression variance explained: 0.23%

Member genes:
- PA0673: hypothetical protein
- vreR (PA0676): sigma factor regulator VreR [Inorganic ion transport and metabolism]
- PA0679: hypothetical protein [Function unknown]
- PA0681: HxcT pseudopilin [Intracellular trafficking, secretion, and vesicular transport]
- PA0689: hypothetical protein [Inorganic ion transport and metabolism]
- PA0690: hypothetical protein [Intracellular trafficking, secretion, and vesicular transport]
- PA0701a: AraC family transcriptional regulator [Transcription]
- PA0704: amidase [Translation, ribosomal structure and biogenesis]
- migA (PA0705): alpha-1,6-rhamnosyltransferase MigA [Cell wall/membrane/envelope biogenesis]
- cat (PA0706): chloramphenicol acetyltransferase [Function unknown]
- PA0708: transcriptional regulator [Transcription]
- PA0709: hypothetical protein [Function unknown]
- gloA2 (PA0710): lactoylglutathione lyase [Amino acid transport and metabolism]
- PA0712: hypothetical protein [Function unknown]
- PA0713: hypothetical protein [Function unknown]
- PA0714: hypothetical protein
- antB (PA2513): anthranilate dioxygenase small subunit [Secondary metabolites biosynthesis, transport, and catabolism]
- antC (PA2514): anthranilate dioxygenase reductase [Energy production and conversion]
- PA4129: hypothetical protein [Function unknown]
- PA4132: hypothetical protein [Transcription]
- PA4133: cbb3-type cytochrome C oxidase subunit I [Energy production and conversion]
- PA5383: hypothetical protein [Function unknown]

iModulon: Uncharacterized-13 iModulon
Category: Uncharacterized
